NR1H3 (human)
Homo sapiens, Enrichr library TRANSFAC and JASPAR PWMs

Set type: genes with a predicted binding motif of a transcription factor near the promoter
Resource: http://jaspar.genereg.net/html/DOWNLOAD/

Genes (1385):
SEPTIN1, MARCHF10, A4GALT, A4GNT, AADACL3, ABCC10, ABCD2, ABCG1, ABHD14A, ABHD16A, ABHD17B, ABITRAM, ABR, ACACA, ACAP1, ACOT6, ACTL10, ACVR1C, ACY1, ACYP1, ACYP2, ADA2, ADAM18, ADAM20, ADAT3,
ADCY10, ADGRA2, ADSL, AFAP1, AFAP1L1, AGO1, AHCYL2, AHNAK, AHSP, AIFM2, AIMP1, AK1, AK4, AKAP3, ALDH3B2, ALKBH7, ALOX15, ALPK2, AMZ2, ANKDD1A, ANKRD34B, ANKRD35, ANKRD52, ANO9, ANP32E,
ANXA6, AP1G1, AP1M1, AP3D1, AP3S2, APAF1, APH1A, APOBEC1, APOC2, APOL2, APOL6, APRG1, ARAP2, AREG, ARF1, ARFGAP3, ARG2, ARHGAP24, ARHGAP33, ARHGAP8, ARHGEF1, ARHGEF15, ARHGEF37, ARMC1, ARMH3,
ARPC3, ARRDC2, ASB11, ASB8, ASCL4, ASGR2, ASPDH, ATAD2B, ATG101, ATIC, ATP2A3, ATP4A, ATP5F1A, ATP5F1B, ATP5F1D, ATP5MGL, ATP5MJ, ATP6V0A2, ATP6V0E1, ATP6V1F, ATP8B3, ATXN2, AUH, AURKAIP1, B3GALNT2,
B3GAT3, B3GNT4, B3GNT9, BABAM1, BAG4, BAIAP2L1, BAK1, BAX, BBS5, BCAR1, BCAR3, BCAS1, BCAS2, BCCIP, BCL2L13, BCOR, BDH1, BEST4, BICRA, BICRAL, BIRC8, BIVM-ERCC5, BMERB1, BORCS7, BRAT1,
BRDT, BRI3, BTRC, C10orf95, C11orf87, C16orf54, C19orf33, C1GALT1C1, C1QA, C20orf144, C20orf173, C22orf15, C22orf31, C2orf68, C4orf46, C5, C5AR2, C6orf132, C7, CA11, CABP1, CACHD1, CACNA1F, CACNB1, CACNB2,
CACNG7, CAMK2B, CAMK2N2, CAMLG, CAPN3, CARD14, CARS2, CASS4, CAST, CATIP, CATSPERE, CBX1, CCAR1, CCDC14, CCDC152, CCDC170, CCDC198, CCDC22, CCDC32, CCDC42, CCDC43, CCDC74A, CCDC74B, CCDC9, CCL15,
CCL22, CCNO, CCPG1, CCT2, CCT3, CCT6A, CCT8L2, CD22, CD244, CD300LF, CD40, CD48, CDC50A, CDH1, CDH23, CDIP1, CDK11A, CDK11B, CDK12, CDK3, CDK5R1, CDKL5, CDT1, CELA3B, CELF5,
CELF6, CENATAC, CEP164, CEP57L1, CEP83, CEP85, CERS4, CES4A, CFAP144, CFAP74, CFAP96, CGAS, CHD8, CHID1, CHMP1A, CHMP4B, CHMP6, CHST10, CHST12, CHST5, CHTOP, CIAO2A, CIAO3, CIDEC, CILP,
CIRSR, CLASRP, CLCC1, CLDN2, CLEC17A, CLEC18A, CLEC18C, CLEC1A, CLEC3A, CLP1, CMAS, CMBL, CMTR1, CNEP1R1, CNN2, CNOT10, CNR2, COG8, COL14A1, COL26A1, COLGALT1, COMMD1, COMMD7, COP1, COPA,
COPG1, COQ10A, COQ6, COQ9, CORO7, CORO7-PAM16, COX6A1, COX6B2, CPOX, CRK, CROCC, CRYBA4, CSE1L, CSF3, CSH1, CSHL1, CSNK1E, CTBP2, CTC1, CTCF, CTNND1, CTSF, CTSW, CX3CL1, CXCR5,
CYB561A3, CYP11B2, CYP2F1, CYTH2, D2HGDH, DAG1, DAGLA, DAO, DAZAP2, DCAF15, DCAKD, DCST2, DCUN1D2, DDAH1, DDX10, DDX27, DDX39B, DDX53, DEFB110, DEFB121, DEFB123, DEFB4A, DERL3, DGCR2, DHX34,
DHX8, DIPK1B, DKK4, DLGAP4, DLK2, DMWD, DNAJB13, DNAJC30, DNM1L, DNMT1, DNPEP, DOC2A, DOHH, DPEP3, DPF1, DPH3P1, DPM2, DPP8, DPY19L4, DRAM1, DRICH1, DSN1, DTNB, DUS3L, DUSP26,
ECE1, ECHDC3, ECHS1, EEF1AKMT1, EFCAB3, EFCAB5, EFEMP2, EFR3B, EGFLAM, EHD2, EIF2B4, EIF3A, EIF3C, EIF3CL, EIF4G1, EIF4G3, ELAC2, ELL, ELOF1, ENG, ENOX1, ENTPD1, EPB41L1, EPG5, EPHB4,
EPO, ERCC3, ERCC6, ERCC6L, ERICH5, ERN2, ERVFRD-1, ESS2, ETNK1, ETNK2, ETV2, EVPL, EVPLL, EXD1, EXD3, EXOC7, EXOSC10, EXOSC4, F2RL2, F7, FADD, FAM114A1, FAM120A2P, FAM124B, FAM131C,
FAM13A, FAM151B, FAM169BP, FAM178B, FAM187B, FAM217B, FAM43A, FAM53A, FAM8A1, FAM90A1, FAXDC2, FBLIM1, FBLN2, FBXO27, FBXO43, FBXO47, FBXW8, FDPS, FERMT3, FGFR3, FGL1, FGR, FLAD1, FLJ22184, FLNB,
FLYWCH1, FLYWCH2, FNBP4, FNDC5, FOLR3, FOXO4, FOXR1, FPR2, FRAT1, FRY, FSD1, FUOM, FUT2, FUT5, FZD9, FZR1, G6PC3, GABARAPL2, GABRR1, GALK1, GALNT8, GAREM1, GARIN5B, GARRE1, GAS2,
GATAD2B, GBF1, GCDH, GCH1, GCNA, GCSH, GDPD2, GEMIN7, GET3, GFUS, GGCX, GGNBP2, GH1, GHDC, GIMAP8, GINM1, GJB6, GJD4, GK5, GLE1, GLI2, GLOD4, GLT1D1, GLUD1, GMDS,
GMFG, GMPS, GNA15, GNB2, GNL2, GNPTAB, GNS, GP6, GPATCH1, GPATCH3, GPBP1, GPR107, GPR160, GPR68, GPR84, GPRASP3, GRAMD2B, GRB2, GSDMA, GSDMD, GSG1, GSG1L, GSPT1, GSPT2, GSTK1,
GTF3C1, GTSF1L, GUCA1B, GUCY2D, GYS1, H1-7, H2AC8, H2AZ2, HABP2, HACD1, HACE1, HAP1, HARS1, HAS1, HCAR1, HCRT, HDC, HEPHL1, HEXIM2, HIPK4, HLA-DMB, HLTF, HMG20B, HMGCL, HMGXB4,
HNF4A, HNRNPA1L2, HOOK1, HRAS, HS3ST5, HSCB, HSD17B6, HSF1, HSF4, HTR3B, HUS1, ICMT, IDE, IDH1, IDI1, IDI2, IFI6, IFNL1, IFT52, IGFBP7, IK, IL10RA, IL27, IL2RA, IL31RA,
IL3RA, IL5RA, IMPDH2, INPP4A, INPP5K, INSL3, INTS4, INTS5, IPO11, IPO5, IQCE, IST1, ITIH5, ITPR2, ITSN2, IZUMO4, JHY, KANK3, KANSL1, KAT8, KATNB1, KBTBD11, KCNAB2, KCNC3, KCNIP1,
KCNJ14, KDM4C, KGD4, KHDC4, KIAA0930, KIAA1328, KIF13B, KIF1B, KIF20A, KIF21A, KIF22, KISS1R, KLC3, KLHDC2, KLK14, KLK6, KLK7, KLRG2, KMT5C, KPNB1, KRT19, KRT24, KRT6C, KRT81, KRTAP5-1,
KRTAP5-8, KRTAP9-2, LAGE3, LAMA1, LAMA3, LAP3, LARP1B, LAS1L, LCK, LDHC, LDHD, LGALS4, LGALS7B, LGALS8, LIAT1, LILRA4, LIMA1, LIMK1, LIMS1, LIN7B, LINC01600, LINGO3, LMAN1L, LMBR1, LOC100293516,
LOC100506144, LOC647310, LOC728392, LPO, LRCH3, LRFN4, LRIG2, LRP10, LRP4, LRPPRC, LRRC34, LRRC37B, LRRC43, LSM12, LSM2, LSMEM1, LSP1, LST1, LTB, LTV1, LUC7L3, LUZP1, LXN, LY96, LYAR,
LYG1, LYPD3, LYSMD1, LZTS1, MAD2L1BP, MAGIX, MAGT1, MAK, MAMSTR, MAN1B1, MANBA, MANBAL, MAP1S, MAP2K2, MAP3K5, MAPK8IP3, MARK2, MAT2B, MATK, MATR3, MAVS, MBD3L1, MC1R, MCAT, MCEMP1,
MCM5, MCM6, MCM8, MDM2, MDP1, MED11, MED18, METTL13, MGARP, MGST1, MIER2, MIIP, MIP, MKKS, MKLN1, MLKL, MLLT1, MMP26, MMP27, MMS22L, MOB1A, MOB1B, MOGAT3, MOGS, MON1A,
MORF4L2, MORN3, MPDU1, MPHOSPH9, MPO, MPP7, MPV17L2, MRGBP, MRNIP, MRPL33, MRPL4, MRPL52, MRPS10, MRPS12, MRPS14, MRPS21, MRPS22, MRPS35, MST1R, MTERF4, MTFMT, MTFR1, MTG1, MTNR1A, MTRES1,
MTRF1, MTTP, MXD3, MYADM, MYMK, MYO1C, MYOZ1, NAA10, NAA60, NANOS2, NANS, NAPA, NAPSA, NARS1, NAT16, NBL1, NBPF11, NCAN, NCAPH, NCCRP1, NCR3, NDRG4, NDUFA12, NDUFC1, NECAB2,
NECAP2, NELFCD, NEXN, NFAT5, NFATC2IP, NFE2, NHSL3, NIF3L1, NIFK, NIPAL3, NIPSNAP2, NIT1, NKAP, NKRF, NLRC3, NLRP12, NLRP14, NLRP3, NLRP4, NLRP7, NLRP8, NLRP9, NME1, NME1-NME2, NME9,
NOL12, NOLC1, NOP2, NOP58, NOS1AP, NOSIP, NOSTRIN, NOTCH3, NOTO, NOX3, NPAP1, NPHS1, NPLOC4, NPS, NQO1, NR1D2, NR1H3, NRBP1, NRSN2, NSUN4, NT5C2, NT5C3A, NTHL1, NTMT1, NUDC,
NUDT12, NUDT13, NUP153, NUP62CL, NUP85, NUP98, NUPR1, NVL, OBI1, OCSTAMP, ODAD2, OGA, OGDH, OIT3, OPA3, OPN1MW, OPN1MW2, OPN4, OR4F13P, OR4K1, OR9Q1, OS9, OSBPL9, OSER1, OTOF,
OTUB1, OXT, P2RY8, P3H2, PABIR2, PABPN1L, PALLD, PANK2, PAPOLG, PARP12, PATL2, PCBD2, PCED1B, PDCL2, PDCL3, PDE6A, PDHB, PDK4, PDLIM7, PDPR, PDSS1, PEA15, PFAS, PGAP2, PGD,
PGS1, PHETA1, PHKA1, PI16, PIAS2, PIAS4, PIERCE2, PIGU, PIK3C2B, PIK3IP1, PIP, PLA2G10, PLA2G6, PLAUR, PLCB4, PLCG2, PLEC, PLEKHA7, PLEKHG4, PLEKHH2, PLET1, PLIN3, PLSCR3, PMS2, PNKD,
PNMA5, PNN, POC1A, POC5, PODNL1, POLDIP3, POMZP3, POP5, POU5F1, PPARGC1B, PPHLN1, PPIH, PPIL2, PPM1A, PPM1M, PPP1CA, PPP2R3B, PPP6R3, PRAMEF20, PRKCZ, PRM1, PRM2, PROK1, PRPF3, PRPF38A,
PRPSAP1, PRPSAP2, PRR19, PRR23B, PRR5, PRR5L, PRRX2, PRSS57, PSMB11, PSMD8, PSMD9, PSMF1, PTCD2, PTGDR2, PTGES3, PTH1R, PTH2, PTPMT1, PTPRA, PTPRU, PUS7L, PXMP2, PXMP4, PXN, PYCR1,
PYGM, QPCTL, QPRT, RAB11A, RAB2B, RAB42, RAB8A, RAC1, RAD23A, RAI1, RANGAP1, RAP1GAP2, RASGRP3, RASSF1, RASSF2, RASSF3, RBBP4, RBFA, RBL2, RBM27, RBM33, RBM44, RBM5, RBM8A, RBMS2,
RCN1, RCN3, RCVRN, RDH13, RDH8, REPS2, RER1, RERE, RETN, REXO4, RFC5, RFXANK, RGPD1, RHBDF2, RHOBTB2, RHOV, RIGI, RINL, RIOK3, RIPPLY3, RLF, RLIM, RLN1, RMND5B, RNASEH1,
RNF113B, RNF13, RNF138, RNF166, RNF168, RNF185, RNF207, RNF213, RNF216, RNF24, RNF4, RNH1, RPA2, RPL11, RPL13, RPL18A, RPL19, RPL3, RPL4, RPL6, RPL7L1, RPL9, RPLP0, RPN1, RPP38,
RPS15, RPS19, RPS21, RPS24, RPS25, RPS27, RPS27L, RPS3, RPS6KB2, RS1, RSBN1L, RSPO4, RTBDN, RTEL1, RUBCNL, RUSF1, RWDD3, RYR1, S100Z, SAC3D1, SACK1A, SAG, SAMHD1, SATB2, SAXO5,
SBNO2, SCAMP4, SCCPDH, SCGB1D1, SCGB2A1, SCIMP, SCN2B, SCRT2, SDHC, SDS, SEC13, SEC14L1, SEC14L3, SEC14L4, SELE, SELENBP1, SELENOW, SEM1, SEMA4A, SEMA6B, SEPTIN4, SERF2, SERPINC1, SERPINF1, SERPING1,
SET, SETDB1, SETX, SFPQ, SGSM3, SH2B1, SH2B2, SH2D3A, SH2D3C, SH3BP5L, SHQ1, SIDT2, SIGLEC10, SIK2, SIMC1, SIRT2, SKIC8, SLAMF7, SLC11A2, SLC16A13, SLC16A5, SLC19A3, SLC1A5, SLC25A16, SLC25A20,
SLC25A25, SLC25A26, SLC25A41, SLC26A10P, SLC28A3, SLC2A5, SLC30A5, SLC30A6, SLC38A11, SLC38A7, SLC4A4, SLC4A5, SLC4A9, SLC52A1, SLC66A3, SLC7A13, SLC9A1, SLC9C1, SLFN13, SLX4, SMAD1, SMARCA4, SMARCAL1, SMC3, SMG6,
SMG9, SMN1, SMN2, SMOX, SNAPC2, SNF8, SNORC, SNRNP200, SNRNP40, SNRPA, SNRPA1, SNX15, SNX29, SNX6, SOCS2, SOCS7, SOHLH2, SORD, SOS1, SOX30, SPATA20, SPATA21, SPCS2, SPDYE2, SPDYE2B,
SPDYE3, SPDYE5, SPDYE6, SPEN, SPINDOC, SPINT1, SPMIP10, SPMIP6, SPPL2B, SPRYD4, SPTBN2, SRARP, SRRT, SRSF1, SRSF3, SRSF9, SSR1, ST6GALNAC6, STAU1, STING1, STK16, STK3, STON1-GTF2A1L, STPG1, STRA6,
STX12, STX19, SUGP2, SULT2B1, SUSD1, SVIP, SYCE2, SYCP2, SYCP2L, SYNGR2, SYNJ2BP, SYNJ2BP-COX16, SYS1, SYT2, SYTL2, TAB1, TAF1C, TAF1D, TAF5, TARDBP, TARS2, TASL, TASOR, TBC1D10C, TBC1D12,
TBC1D25, TBCCD1, TBL2, TBX6, TCAF2, TCEA2, TCEAL4, TCP11, TCTN1, TDG, TEFM, TEN1, TESMIN, TEX30, TFE3, TGIF1, THEMIS2, THRAP3, THUMPD3, TIAM2, TIMM10, TIMM17B, TIMM29, TIPE1, TIPE2,
TJAP1, TJP2, TKTL1, TLCD1, TLK1, TM4SF5, TMC7, TMED2, TMEM102, TMEM11, TMEM126A, TMEM134, TMEM135, TMEM160, TMEM17, TMEM184A, TMEM205, TMEM213, TMEM216, TMEM219, TMEM41A, TMEM44, TMEM50B, TMEM8B, TMEM98,
TMF1, TMIGD2, TMX1, TNFAIP8L2-SCNM1, TNFRSF17, TNFRSF4, TNFRSF8, TNFSF14, TNPO2, TOMM20L, TOMM22, TOP6BL, TOR1AIP2, TPD52, TPM4, TPPP2, TPST2, TRADD, TRAF3IP3, TRAPPC9, TRARG1, TREH, TRIM39, TRIM5, TRIM59,
TRIM63, TRIM72, TRIML1, TRIR, TRIT1, TRMT10C, TRMT9B, TRPM1, TRPM7, TRPV1, TRPV2, TRPV4, TSC2, TSGA10IP, TSLIG3C, TSPAN15, TSPAN4, TSPO, TSPO2, TTC27, TTC38, TTPAL, TUBA3D, TUBA3E, TUBD1,
TULP1, TUT7, TXN2, TXNDC15, TXNL4A, TYK2, TYMS, TYROBP, UBA1, UBA52, UBASH3A, UBE2D4, UBR5, UBR7, UBXN6, UFC1, UFSP2, UGDH, ULK4, UNKL, UPF2, UPF3B, UPK2, UPK3B, UPK3BL1,
UPP1, USE1, USHBP1, USP12, USP16, USP39, USP44, USP6NL, UTP14C, UTS2, VAT1, VAV1, VCF1, VDAC3, VEGFB, VGLL4, VHL, VIL1, VKORC1, VKORC1L1, VPREB3, VPS13D, VPS26A, VPS33B, VPS35L,
VPS4A, VPS4B, VSIG10, VWCE, WAS, WASF2, WASHC4, WBP2, WDR13, WDR70, WDSUB1, WIPI2, WWP2, XAB2, XDH, XG, XIRP1, XKR8, XPO4, YEATS2, YIF1B, YIPF2, YJU2, YWHAB, ZAN,
ZBED11, ZBED2, ZBTB12, ZBTB6, ZC3H14, ZC3H4, ZDHHC9, ZFHX2, ZFP14, ZFP82, ZIM3, ZMYND10, ZNF106, ZNF12, ZNF138, ZNF146, ZNF160, ZNF177, ZNF18, ZNF197, ZNF207, ZNF256, ZNF257, ZNF273, ZNF28,
ZNF296, ZNF3, ZNF320, ZNF329, ZNF333, ZNF335, ZNF347, ZNF382, ZNF384, ZNF414, ZNF474, ZNF480, ZNF493, ZNF556, ZNF560, ZNF57, ZNF573, ZNF629, ZNF660, ZNF670, ZNF683, ZNF688, ZNF69, ZNF692, ZNF761,
ZNF771, ZNF783, ZNF789, ZNF790, ZNF821, ZNF845, ZNRF2, ZRSR2, ZSCAN4, ZSWIM4
